GO term: mitochondrial signal sequence receptor activity
Species: Drosophila melanogaster
Database: Gene Ontology annotations
Description: Binding to a mitochondrial targeting sequence, a short stretch of amino acids found in a protein that acts as a signal to localize the protein to the mitochondrion.
Identifier: GO:0140436
Parent terms: is a signal sequence receptor activity
Aspect: molecular function
Evidence codes: ISS sequence or structural similarity; TAS traceable author statement

Genes annotated directly (4):
- mge (maggie): enables, TAS PMID:39575538
- Tom20 (Translocase of outer membrane 20): enables, ISS
- ttm50 (tiny tim 50): enables, ISS
- Tom70 (Translocase of outer membrane 70): enables, ISS
